# Arthritis, Infectious

Organism: Homo sapiens
Source: DisGeNET, all sources
Class: Disease or Syndrome

Score 0.3 or more (2):
TNF, IFNG

Score 0.1 to 0.3 (1):
- CD4 (CD4 molecule)

Score below 0.1, mostly text-mined (30):
- CRP (C-reactive protein)
- PSTPIP1 (proline-serine-threonine phosphatase interacting protein 1)
- ACLY (ATP citrate lyase)
- IL6 (interleukin 6)
- TNFRSF1A (TNF receptor superfamily member 1A)
- ACAN (aggrecan)
- GLI3 (GLI family zinc finger 3)
- IL1B (interleukin 1 beta)
- IL2 (interleukin 2)
- CXCR2 (C-X-C motif chemokine receptor 2)
- IL17A (interleukin 17A)
- CXCL10 (C-X-C motif chemokine ligand 10)
- ITGA2 (integrin subunit alpha 2)
- MAS1 (MAS1 proto-oncogene, G protein-coupled receptor)
- MEFV (MEFV innate immunity regulator, pyrin)
- MMP2 (matrix metallopeptidase 2)
- PAPPA (pappalysin 1)
- PPP3CA (protein phosphatase 3 catalytic subunit alpha)
- ROM1 (retinal outer segment membrane protein 1)
- TNFRSF1B (TNF receptor superfamily member 1B)
- CLEC3A (C-type lectin domain family 3 member A)
- MARCHF6 (membrane associated ring-CH-type finger 6)
- PLA2G15 (phospholipase A2 group XV)
- SUMF2 (sulfatase modifying factor 2)
- TREM1 (triggering receptor expressed on myeloid cells 1)
- ACSS2 (acyl-CoA synthetase short chain family member 2)
- ACCS (1-aminocyclopropane-1-carboxylate synthase homolog (inactive))
- IL33 (interleukin 33)
- MIR146A (microRNA 146a)
- MIR155 (microRNA 155)

UMLS: C0003869
